microRNA set: cellular response to tumor necrosis factor (GO:0071356)
Species: Rattus norvegicus
Database: miEAA, GO Annotations indirect mature

microRNAs (35):
rno-let-7d-5p rno-miR-10b-5p rno-miR-124-3p rno-miR-125a-5p rno-miR-132-3p rno-miR-133a-3p rno-miR-133b-3p rno-miR-134-5p rno-miR-138-5p rno-miR-140-5p rno-miR-146a-5p rno-miR-182 rno-miR-190a-5p rno-miR-199a-5p rno-miR-200a-3p rno-miR-206-3p rno-miR-21-5p rno-miR-210-5p rno-miR-214-3p rno-miR-221-5p rno-miR-24-3p rno-miR-27b-3p rno-miR-290 rno-miR-29a-3p rno-miR-29b-3p
rno-miR-30a-5p rno-miR-338-3p rno-miR-34a-3p rno-miR-34a-5p rno-miR-350 rno-miR-376b-5p rno-miR-664-3p rno-miR-93-5p rno-miR-98-5p rno-miR-9a-5p
